# SUMO activating enzyme activity

Organism: Homo sapiens
Source: Gene Ontology annotations
Aspect: molecular function
Evidence codes: IBA biological aspect of ancestor; IDA direct assay; IEA electronic annotation; TAS traceable author statement

Catalysis of the activation of the proteolytically processed small ubiquitin-related modifier SUMO, through the formation of an ATP-dependent high-energy thiolester bond.

Genes annotated directly (2):
- SAE1 (SUMO1 activating enzyme subunit 1): contributes to, IDA (part of SUMO activating enzyme complex) PMID:10187858; IDA PMID:20164921; IEA
- UBA2 (ubiquitin like modifier activating enzyme 2): contributes to, IDA (part of SUMO activating enzyme complex) PMID:10187858 | enables, IDA PMID:20164921; TAS; IEA; IBA

Complexes and other annotated entities (1):
- SUMO activating enzyme complex, SAE1-UBA2: enables, IDA PMID:15660128

Identifier: GO:0019948
Synonyms: SMT3 activating enzyme; SUMO E1 activator enzyme
Parent terms: is a ubiquitin-like modifier activating enzyme activity
